UAB126 Treated Samples
Homo sapiens, Enrichr library Enrichr Users Contributed Lists 2020

Set type: gene lists contributed by users
Resource: https://maayanlab.cloud/Enrichr

Genes (246):
ABCC8, ABCD2, ACOT1, ACOT2, ACSS1, ACTA1, ACTC1, ACTN2, AGPAT2, AHR, AK1, ALAS2, AMN1, ANK1, ANKRD1, ANKRD23, ANXA8, ANXA8L1, APCS, APOA4, APOC3, AQP8, ARHGEF2, ARRDC3, ASNS,
ATF5, ATP11A, ATP2A2, AXIN2, BHLHE41, CASQ2, CDH1, CDK8, CDK9, CDKN1A, CEBPG, CES4A, CHPT1, CISH, CKM, CKMT2, CLEC2D, CLN6, CMYA5, COL27A1, COL5A3, COX6A2, COX7A1, CPEB2, CSAD,
CSRP3, CTAGE1, CTAGE15, CTAGE4, CTAGE6, CTAGE8, CTAGE9, CXCL1, CXCL2, CXCL3, CYB5R1, CYP17A1, CYP26A1, CYP39A1, DBP, DCT, DCXR, DDIT4, DHRS7C, DMBT1, DNAJA3, DPY19L3, DTNBP1, DUSP1, EBPL,
EEF1A2, EEPD1, EHHADH, ENO3, EPM2A, FABP2, FABP3, FGL1, FHL2, FILIP1L, FITM1, FLNC, FOXQ1, G0S2, GPC1, GSG1, HAAO, HAMP, HES6, HEXB, HHEX, HK2, HMGCR, HNMT, HP,
HPR, HSD17B10, HSPB6, HSPB7, HYI, ID2, IFRD1, IGF2BP3, IGFBP1, IL1R1, INMT, IZUMO4, JARID2, JPH2, KCNK3, KHK, KLHDC7A, KRT18, LAD1, LARS2, LCN2, LDB3, LDHB, LHPP, LMOD2,
LPIN1, LPL, LRG1, LRTM1, MAOA, MB, MCF2L, MCM10, ME1, MIA2, MID1IP1, MLIP, MOXD1, MREG, MYBPC3, MYH6, MYH7, MYL2, MYL3, MYLK3, MYOM1, MYOM2, MYOZ2, N4BP2L1, NDRG1,
NDUFB3, NLRP12, NSDHL, NTRK2, NUDT14, NXPE2, OAT, OBSCN, OLIG1, ORM1, ORM2, OXCT1, OXLD1, PAXIP1, PCK1, PFDN5, PFKM, PHLDA1, PHOSPHO1, PIM3, PKLR, PLA2G12A, PLEKHA1, PLEKHB1, PLN,
PSAT1, PSMA5, PSMB3, PYGB, PYGM, RAPGEF4, RCAN2, REG4, RFESD, RORC, RPL34, RPPH1, RYR2, S100A13, SAA1, SAA2, SALL1, SCAP, SCN5A, SEC61B, SEMA5B, SERPINA12, SGCB, SGK1, SLC25A4,
SLC2A4, SLC35G1, SLC38A2, SLC41A2, SLC41A3, SLC43A1, SLC45A3, SLC8A1, SMAD9, SMIM11, SMPD3, SNTG2, SOCS2, SOWAHB, SPC24, SQLE, SREBF1, SRL, SSPN, ST3GAL5, STEAP4, SUCNR1, SULT1B1, TAT, TBC1D30,
TCAP, TCEA3, TENM3, TGM1, THRSP, TIFA, TMEM176A, TMEM182, TMEM38A, TNNC1, TNNI3, TNNT2, TPM1, TRIB3, TSC22D1, TSTD1, TTC36, TTN, TXNIP, UAP1L1, XIRP2
